# BC050642

Organism: Homo sapiens
Source: LncTarD

Negatively regulated targets (1):
- MYC (MYC proto-oncogene, bHLH transcription factor): Osteosarcoma, cell proliferation(+);apoptosis process(-); PMID 31397185
